Gene list: BICR 22
Species: Homo sapiens
Database: Enrichr library DepMap WG CRISPR Screens Broad CellLines 2019
Set type: genes whose CRISPR knockout reduces the fitness of a cancer cell line
Resource: https://depmap.org/

Genes (385):
ACACA ACLY ACOT12 ACTR5 ADAM11 ADAR ADAT3 ALDH18A1 ALG6 ALG8 AMD1 AMER2 ANKRD17 ARHGEF33 ARHGEF7 ASF1B ASH2L ASNS ATG16L2 ATG2A ATG9A ATMIN ATP6V0E1 B3GAT3 B3GNT2
B3GNT5 BBS1 BICDL2 BIRC2 BRAP BRAT1 BRD1 BRD2 BRMS1 C16orf86 C17orf58 C18orf32 C19orf25 C3orf38 C8orf33 CACNA1A CAD CAMLG CAND1 CAPRIN1 CARM1 CASC3 CBLN1 CCDC12 CCNC
CDK8 CEP135 CEP68 CEPT1 CHCHD3 CLPS CNOT6L COG6 COG7 CPAMD8 CPT1A CSDE1 CSKMT CST6 CTC1 CTSF CTU1 CYB5B DAXX DCP2 DCPS DDA1 DDX19B DDX39B DHX29
DNAJB11 DNAJB6 DNAJC19 DND1 DOLPP1 DPF2 DPM1 DPM3 DPP3 DPPA2 DPPA5 EDF1 EGFR EIF3J EIF4E2 EIPR1 ELMOD3 ELOF1 ELOVL1 EML6 ERBB2 ERBB3 ESCO2 FAAP100 FASN
FBXO11 FBXW11 FDX1 FDX2 FIBP FLII FNDC3B FOSL1 FTH1 FUBP1 GAB1 GABPB1 GALE GANAB GATA3 GATAD2A GFPT1 GGNBP2 GGT1 GJD4 GMDS GNG3 GNPNAT1 GOLGA8N GPI
GPR61 GRHL2 GRK2 GTF2H2 GTF3C3 H2AC14 H2AC18 H2BC10 H2BC15 H2BC21 H2BC3 H3C1 H3C11 H4C12 HNRNPD HNRNPF HNRNPH3 HNRNPUL2 HOMER3 HTT IER3IP1 IGSF3 IHO1 IL22RA1 ILK
INO80B INTS12 IRF2 IRS2 ISYNA1 ITGB1 JUNB KCNK4 KDSR KHSRP KIF22 KIF27 KLF5 KLF7 KLHDC8A KMT2D KMT5A KPNA6 KRTAP5-9 LARP7 LCMT1 LCN10 LCN6 LIAS LIG3
LIN54 LINC02875 LOXL3 LRRC15 LSM10 LTB4R2 LTBP3 LUC7L2 MAEA MAP3K11 MAP4K2 MARCHF5 MARK2 MED16 MED23 MED24 MED25 MEN1 MEPE MORC2 MPDU1 MPHOSPH8 MPI MRPL1 MT2A
MUC20 MUS81 MZF1 NAA40 NBPF15 NDUFB5 NFATC2IP NFKB2 NISCH NPAS4 NRDC NSUN4 NUDT22 NUP58 NXT1 ODAD1 OR4N2 OST4 OTX1 P2RX3 PA2G4 PACS1 PAGR1 PAK2 PARVA
PCNX3 PDCD6IP PGM3 PI4KB PIGY PIK3CA PIK3R2 PITRM1 PLGLB2 PMM2 PNRC2 POC1A POLR1G PPHLN1 PPME1 PPP1R14B PPP2R2A PRAMEF5 PRKCSH PRSS50 PSMF1 PTDSS1 PXN PYGM QRICH1
RAB10 RAB11FIP4 RAC3 RAD1 RASGRP2 RBM18 RBM4 RBM5 RBSN RCOR2 RELA REXO2 RFC1 RHEB RHOA RIF1 RMND5A RNASEH2A RNF103 RNF123 RNF26 RNF31 RPL22L1 RPUSD4 RSAD1
SAP130 SCGB1D1 SCYL1 SEMA3F SEPTIN2 SIPA1 SLBP SLC10A4 SLC22A11 SLC22A25 SLC2A1 SLC35A3 SLC35B2 SLC35C1 SLC4A5 SLMAP SMARCA5 SNRPA SOCS3 SOS1 SPINT1 SPTSSA SRD5A3 STAMBP STN1
STT3A STT3B STUB1 STX4 STXBP3 SYNCRIP SYNPO2L SYT15 TAF13 TAF6L TASOR TASOR2 TEFM TEKT2 TEPSIN TFAP4 TGFBR1 TIFAB TIMM17A TIPARP TIPRL TLCD1 TLCD3B TLR9 TM2D1
TM2D2 TM2D3 TM7SF2 TMEM127 TMEM165 TMEM167A TMEM240 TMEM82 TNFSF10 TNPO1 TOX4 TP63 TPTE2 TRAF2 TRIM28 TRIM54 TRIP13 TRMT61A TRNP1 TSR3 TSSK4 TUBB4B TULP1 TWF1 TXNDC17
TYMS UBE2C UBE2J2 UBE2K UBE2T UBE3D UCHL5 UGCG UGP2 UGT2B11 UPF3A USE1 USP18 UTP6 VPS37C VPS45 VPS4B VPS52 VPS54 WBP1L WDR54 WDR83 WDR83OS WWTR1 XRCC1
XXYLT1 XYLT2 YIF1A YTHDF2 YWHAZ ZBTB7A ZC3HC1 ZFP36L1 ZNF133 ZNRD2
